mmu-miR-6991-3p
Mus musculus, DIANA-TarBase v9

Targets supported by HITS-CLIP (2):
Ywhae, Tnrc6b
